Organism: Xenopus laevis
Source: Gene Ontology annotations
Aspect: molecular function
Evidence codes: ISS sequence or structural similarity

Genes annotated directly (1):
- cptp.L (ceramide-1-phosphate transfer protein L homeolog): enables, ISS

GO term: ceramide 1-phosphate transfer activity
Removes a ceramide 1-phosphate from a membrane or a monolayer lipid particle, transports it through the aqueous phase while protected in a hydrophobic pocket, and brings it to an acceptor membrane or lipid particle.
Identifier: GO:1902388
Synonyms: ceramide 1-phosphate carrier activity
Parent terms: is a phospholipid transfer activity; is a ceramide transfer activity
